transcription factor TFIIE complex
Candida tropicalis MYA-3404, Gene Ontology annotations

A transcription factor which in humans consists of a complex of two alpha and two beta chains. Recruits TFIIH to the initiation complex and helps activate both RNA polymerase II and TFIIH.

Identifier: GO:0005673
Parent terms: is a RNA polymerase II transcription regulator complex; part of RNA polymerase II, holoenzyme
Aspect: cellular component
Evidence codes: IEA electronic annotation

Genes annotated directly (1):
- CTRG_03347 (transcription factor TFIIE subunit): part of, IEA
